Gene set: PMC7998562 F1
Species: Homo sapiens
Database: Enrichr library PFOCR Pathways 2023
Study: PMC7998562
Set type: genes read from a pathway figure of a published paper
Resource: https://pfocr.wikipathways.org/

Genes (20):
C9 CD55B C6 CD55 C2 C4B CD59B CD59 CD46 FLNB C5 INS2 C4A TCN1 PAM FH C3 C7 EED INS
